GO term: regulation of retinal ganglion cell axon guidance
Species: Canis lupus familiaris
Database: Gene Ontology annotations
Description: Any process that modulates the frequency, rate, or extent of retinal ganglion cell axon guidance, the process in which the migration of an axon growth cone of a retinal ganglion cell (RGC) is directed to its target in the brain in response to a combination of attractive and repulsive cues.
Identifier: GO:0090259
Parent terms: is a regulation of axon guidance
Regulates: regulates retinal ganglion cell axon guidance
Child terms with annotated genes: positive regulation of retinal ganglion cell axon guidance (1)
Aspect: biological process
Evidence codes: IEA electronic annotation

Genes annotated directly (1):
- POU4F2 (POU class 4 homeobox 2): involved in, IEA

Further genes annotated to more specific terms (1):
- ATOH7 (atonal bHLH transcription factor 7)
